positive regulation of oligodendrocyte differentiation
Homo sapiens, Harmonizome dataset GO Biological Process Annotations 2023

Any process that activates or increases the frequency, rate or extent of oligodendrocyte differentiation. (Gene Ontology, GO_0048714)

Link: http://amigo.geneontology.org/amigo/term/GO_0048714
Set type: biological process
Association: gene-biological process associations from curated gene annotations
Measurement: association by literature curation

Genes (8):
- TNFRSF1B (TNF receptor superfamily member 1B)
- IL34 (interleukin 34)
- PTN (pleiotrophin)
- CXCR4 (C-X-C motif chemokine receptor 4)
- TENM4 (teneurin transmembrane protein 4)
- PTPRZ1 (protein tyrosine phosphatase receptor type Z1)
- MDK (midkine)
- ZNF365 (zinc finger protein 365)
